Organism: Homo sapiens
Source: miEAA, miRTarBase mature

microRNAs (2):
- hsa-miR-484
- hsa-miR-877-5p

microRNA set: USP30
